Organism: Mus musculus
Source: Gene Ontology annotations
Aspect: molecular function
Evidence codes: IBA biological aspect of ancestor; IEA electronic annotation; ISO sequence orthology; ISS sequence or structural similarity

Genes annotated directly (1):
- Ftsj1 (FtsJ RNA 2'-O-methyltransferase 1): enables, ISS; IBA; IEA; ISO

GO term: tRNA (guanosine(34)-2'-O-ribose)-methyltransferase activity
Catalysis of the reaction: guanosine(34) in tRNA + S-adenosyl-L-methionine = 2'-O-methylguanosine(34) in tRNA + H+ + S-adenosyl-L-homocysteine.
Identifier: GO:0106340
Synonyms: tRNA (guanosine(34)-2'-O)-methyltransferase activity
Parent terms: is a tRNA (guanine) methyltransferase activity
